GO term: arginase activity
Species: Caenorhabditis elegans
Database: Gene Ontology annotations
Description: Catalysis of the reaction: L-arginine + H2O = L-ornithine + urea.
Identifier: GO:0004053
Parent terms: is a hydrolase activity, acting on carbon-nitrogen (but not peptide) bonds, in linear amidines
Aspect: molecular function
Evidence codes: IBA biological aspect of ancestor; IEA electronic annotation

Genes annotated directly (1):
- argn-1 (Arginase): enables, IEA; IBA
